ARMH4 (Homo sapiens): relations recorded in curated interaction databases

ARMH4 interacts with AHNAK (IntAct/BioGRID) [PMID 30021884]; BMPR1A (IntAct/BioGRID) [PMID 28514442, 33961781]; BMPR2 (IntAct/BioGRID) [PMID 28514442]; CD320 (IntAct/BioGRID) [PMID 28514442, 33961781]; ELAPOR2 (BioGRID) [PMID 33961781]; FGFR1 (IntAct/BioGRID) [PMID 28514442, 33961781]; NDFIP1 (IntAct/BioGRID) [PMID 28514442, 33961781]; TRIM25 (BioGRID) [PMID 29117863]; VIRMA (BioGRID) [PMID 29507755].